Transcription factor: ZNF785 (zinc finger protein 785)
Species: Homo sapiens
Database: ChEA3 tissue library, innate immunity
Content: genes co-expressed with the factor in samples of this tissue

Co-expressed genes (300):
LRRTM4, RYR3, AMN1, CCDC180, ZNF793, ZNF8, LRIG2, ZNF568, SCAI, ZNF37BP, SSBP2, ATP10B, DISP2, C12orf76, ZNF439, ZNF471, ZNF605, PCDHA4, ADGRD2, FAM227A, ORC4, CSPG4P12, DNAJC18, PLEKHH2, TNRC6B,
ZNF329, ZNF483, SVOP, GTF2IRD2, ZNF320, ACTR3B, TRMT9B, EFHC1, TCEANC2, ZSCAN30, HUNK, SPIRE2, C3orf70, MBD5, DYNC2LI1, MANSC1, SGSM1, ZNF445, GNAL, RPGRIP1L, ZFP30, TMEM67, RPAIN, FTO, PAAF1,
RNFT2, CCDC90B, GJC1, ZBTB8A, ZFP14, FAM161A, GTF2IRD2B, RP3-449O17.1, SENP7, EML6, GPR137C, C17orf75, IFT22, RHOJ, DDX25, C1QTNF6, GFOD2, ICA1L, FBXL20, LINC02210, XKR4, ZNF529, ZNF419, GPALPP1, LRRC49,
ZNF677, ZNF70, AGO3, GHR, RABL2B, TLCD2, YIPF4, SAMD5, NPHP1, GNB5, PTPN3, ZNF891, CSTPP1, STK33, MORN3, PRDM5, SLC7A14, FAR2P2, TLCD5, SLC29A4, ZNF667, TACC2, CPT1C, AS3MT, CCDC40,
SLC35E2A, USP49, MACROD2, ZNF714, EYS, PPIL6, ZNF766, SANBR, MIGA1, DPPA4, RP11-722G7.1, CDKL5, ZNF264, EPB41L4A, PALMD, CA14, HHIP, INTU, FBXL2, CCDC30, RUFY2, DNASE1, UNC80, CEP112, BMPR1A,
ZNF470, LRRC57, PRR3, CYP1A2, TYRO3, PTCHD1, ODF2L, ZNF542P, CDH7, LAMA1, ESRRG, ZNF527, ZNF321P, PLCE1, PTGR2, LRRC37BP1, RIMKLA, HSD17B2, CDH8, ZC3H6, ORC2, MED28, ZNF347, ZNF493, HOOK2,
AC025335.1, KNOP1, DENND2C, TMEM116, ZNF850, NEK1, CFAP263, SLC71A3P, FGF13, LLNLF-187D8.1, TSHZ2, DSG3, CACNA1A, RP1-283E3.4, XPNPEP3, LCLAT1, NSUN5P1, RILPL1, SYT5, ZNF716, NXPE3, CNKSR2, RIC3, KCTD1, ZNF587,
CATSPERG, MICAL3, SLC35D4, MCF2L2, PLEKHG4B, RP11-583F2.1, AACS, DNAL1, CSMD3, FER1L4, ZNF548, CTD-2554C21.2, ALG9, TBC1D32, CEP97, CNTNAP3B, RDH16, GABPB2, NME7, ZNF738, RPS6P20, ZNF253, MAPKAPK5, TFDP2, RBMS3,
DNAH10OS, C2orf81, IFT38, EFCAB3, DFFA, ZBTB37, CA5B, MYH7B, IFT81, PROM2, BRWD1, DNAH7, TTPAL, BCLAF3, VLDLR, ZNF490, NDST4, PDE4C, PCDH11X, ZNF492, TMEM68, YPEL1, CRB1, MPHOSPH8, KPNA5,
TRAPPC2, E2F5, TPD52L1, RAD52, TUT4, CFAP54, SEC14L6, CEP126, INTS3, ANKRD45, RP11-111M22.2, OPRD1, ARHGEF4, CBFA2T2, ZNF292, RP11-307A17.2, RP11-124L9.2, AOPEP, ZBTB8B, HECW1, PCDHB11, PLIN5, SLC25A16, ZNF91, EGFL8,
CYB5R5, WDR31, GABRB3, ZNF154, TRPM6, GABRG3, ZNF383, DMD, RP11-58E21.1, RAPGEF4, FOXK1, SFT2D3, SLC19A4P, RP11-231P20.2, DAPK2, CASP16P, S100PBP, TSPAN10, NOS1, GLB1L2, ZDHHC15, ZNF385D, PM20D2, CDC20B, LARGE1,
DCAF16, BAZ2B, P2RX5-TAX1BP3, RCOR3, ZNF843, PLEKHA6, NHLRC2, B3GALT1, TMEM231, FAM153B, CROCCP3, ZFP64, ZC3H14, ZNF829, PLCD3, KLHL7, NEGR1, KHDC1, TFAP4, SCN1A, SREK1, RNF157, RBM20, FAM117B, SCUBE2
